Organism: Homo sapiens
Source: Rat Genome Database disease ontology annotations
Evidence codes: IAGP association of genotype and phenotype; ISS sequence or structural similarity

Genes annotated directly (1):
- AFF3 (ALF transcription elongation factor 3): IAGP from ClinVar; IAGP from OMIM; IAGP from ClinVar PMID:25741868; 3 more

Disease: KINSSHIP syndrome
A syndrome characterized by developmental delay, impaired intellectual development, seizures, mesomelic dysplasia, dysmorphic facial features, horseshoe or hypoplastic kidney, and failure to thrive that has material basis in heterozygous mutation in the AFF3 gene on chromosome 2q11.2.
Identifier: DOID:0112383
Synonyms: AFF3-RELATED CONDITION; horseshoe KIdney, Nievergelt/Savarirayan mesomelic dysplasia, Seizures, Hypertrichosis, impaired Intellectual development, Pulmonary involvement; KINS; MESOMELIC DYSPLASIA, AFF3-RELATED; MESOMELIC DYSPLASIA, STEICHEN-GERSDORF TYPE
Parent terms: is a autosomal dominant disease; is a intellectual disability; is a epilepsy; is a syndrome; is a Developmental Disabilities; is a Mesomelic Dysplasia
